Gene list: insight
Species: Homo sapiens
Database: Harmonizome dataset GeneRIF Biological Term Annotations
Set type: biological term
Association: gene-biological term associations from literature-supported statements describing functions of genes
Measurement: association by literature curation

Genes (627):
B4GALT1, TERF2, AURKA, MTOR, GUCY1A1, KCNMB1, CD84, SOD2, MAPK3, INSR, MCM10, PAK1, PRKDC, POLA1, TNFRSF10B, SLC34A2, IFNA1, SOD1, PDPK1, IKZF1, DBH, SPARC, UQCC2, SLC6A3, CFH,
CCND2, TSHR, CD3E, TNFSF13B, CKAP4, PDGFB, PTPRE, PRMT1, NFE2L2, OSMR, CYP3A4, TNFSF12, VHL, CYP27B1, ADRB2, PPIE, MMP2, RB1, FBXO4, CUEDC2, LILRB1, PHF10, BRAF, IL2RA, TLR6,
GLI3, ABCA4, TAPBP, UBIAD1, FLNA, MYH9, MDM4, RCOR1, MSH6, ESR2, MMAB, PTK2, TNFRSF12A, PCMT1, UQCC1, SHMT2, CD1D, MIR214, EPB41L2, B3GNT1, SHC1, TACR1, NFYB, APP, ALB,
NLGN1, SPINT2, COMMD1, DROSHA, SLIRP, EP300, CHEK2, SLC10A2, L1CAM, MICB, CYP26A1, NEK2, IRF3, POU5F1, MYLIP, SDHA, MIR451A, HDAC7, RUVBL2, CRTC2, CHEK1, ADH5, OPRM1, NPAS4, ADGRL4,
MMAA, PARK7, SMN1, POU4F2, THAP1, SNIP1, F11, CCR7, MEN1, FZD4, KCNH2, MBD5, CLDN2, IL1B, PTGS2, FZD6, SCNN1A, BCL2, MMP9, NCK1, NRG3, MIR34A, CDC25A, E2F1, BMPR2,
HCN4, SETD7, GNAQ, LOXL2, SELENOP, MIR31, TRPV2, ITGAL, PLS3, STAT3, ATXN1, RORC, PLK1, SSTR5, IRF1, IFI16, ATR, FKBP5, NDRG2, BIRC7, AQP3, BAG1, AICDA, HSD11B1, MSMB,
CCNB1, CYP11B2, IL1A, HMOX1, RUNX1, ADRB1, EIF5, PITX2, AREG, KDM1A, RNGTT, FHIT, RCHY1, IL33, RAF1, SIRT1, VENTX, ANXA2, KCNJ2, CTNNB1, SLC23A2, CHUK, FANCE, PRL, GOPC,
TERF1, STK11, DEFB4A, TYR, SPECC1L, IL17RA, OGN, S100A9, RUNX2, KCNN4, CCDC28B, PTEN, RECQL4, REST, STAT1, GSN, BIRC5, CXCR1, GFI1, MYOCD, XRCC6, GRM5, PIN1, HNRNPH1, F8,
DSPP, CEBPB, ARID1A, MSH2, BPIFA1, CBX5, HSPB1, STUB1, RACK1, BCAM, SFTPC, HAND1, POLB, SH2D1A, HIF1A, UBE2V1, PLD1, PKM, AXIN1, PRKN, FLG, MMP17, MBP, KDR, UBE2T,
CD209, SNRPA, H2AX, TNFRSF1B, PRNP, DTX4, DUSP10, ORM1, EGFR, KLK4, NEWENTRY, NLRP2, RAN, PRKAG2, KIF5A, H2AC20, GSTP1, UBE2D1, CFL1, TNFRSF21, SHMT1, CYP19A1, MTHFR, MDC1, NR1H3,
CD74, TGFB1, UBE2I, APOA5, SCG5, SEPTIN9, S100A6, KLRB1, PARD6A, IKBKG, ETF1, MIR199A1, LRRK2, SORBS1, ETV4, F2RL1, IGF1R, CCL20, MFN2, IL31RA, AKAP10, CSF3, ACE, FECH, TPO,
TAFAZZIN, CCL3, FGFR2, BCAP31, ACVRL1, FOXO3, MIR122, FUS, PF4V1, ATP1A3, DCLRE1C, TNFRSF6B, ITGAM, CHRM1, HLA-DRB1, CCL26, GEN1, KAT2B, UBA5, WT1, HLA-G, TP53, MAD2L1BP, CACYBP, MIR299,
TP73, MAF, MIR24-2, CCND1, MC4R, TBX5, CASP3, BRCA1, RETN, EIF1, ARNT2, FGF23, RABGEF1, CD27, FKBP1A, IFNB1, SERPINE1, RMND5A, IMPDH2, STATH, COMMD6, GATA5, RASSF1, GRIA1, ID4,
SP1, NFKB1, AR, MBNL1, GNE, MIR630, DPYSL3, MYBL2, PIEZO1, CTBP1, ALK, GRIN2B, KATNB1, THBS1, CLU, DPYSL2, CD274, TARDBP, LEP, FRS2, TNFAIP6, HDAC6, CCL2, IFNW1, POP1,
KCTD9, SLC5A3, EPOR, ERBB2, ADAM10, YAP1, TRIM5, CREB3L3, MSR1, OXSR1, ALOX12, PDCD4, CTNNBL1, F2RL3, THY1, ACE2, NOTCH1, DAG1, ASH2L, RECQL5, EIF2B1, HNRNPA1, MIR506, SPP1, CAV1,
PDGFD, LMNA, ESR1, IL23A, MAPK1, BLOC1S1, PTPN14, ADORA3, AAAS, DDR2, IKBKE, SDHAF2, TRIM25, ITGAV, TRPM6, AQP10, CD3G, CD82, PROCR, AKT1, TLR3, SYK, APBA3, IRF2, F2R,
TNIP1, VPS53, TRPA1, PTPN6, CD47, KCNJ5, SMAD3, TEAD1, EHMT2, OXT, SRC, FOXM1, CD3D, WNT5A, PON1, SNCA, ARF1, SRF, NBN, VEGFA, MT-ATP6, RASSF10, PPP2R5C, PGR, APOE,
DACT1, KISS1, MITF, MAPK14, NCF2, ADARB1, CNR1, ADAR, MECP2, ADORA2A, TREX1, APOL1, MBD1, ITGA7, JUN, MAGED1, PMAIP1, CFTR, EIF2S2, APBA1, IL6, MYC, ESRRG, SLC12A3, HRAS,
IQGAP1, HSF1, IL23R, CCR6, TBX20, CPT1A, SELE, IL7, CREBBP, HIF1AN, IL18, SPI1, CPAP, CHMP3, TXNRD1, KDM5B, UBE2V2, CEBPD, TNF, PPARA, AIFM1, ENGASE, USP30, MMUT, KCNJ11,
ALDH2, IRF5, CTLA4, MGAT5, GAS6, TLR4, S100B, SH3YL1, MTERF1, DNMT3L, MDM2, BIN1, APLN, MYOT, FGF18, FTO, CDKN2A, COL1A1, TERT, CXCL12, LGALS3, MGLL, NDUFS4, HSPA1B, DST,
GLRX, FANCI, TRAF2, NHERF1, FGF7, RUVBL1, DAB2IP, UBE4B, KLRK1, MYLK, RHAG, DUSP1, KCNA5, CASP1, NLRP4, SPRY2, NFYC, TPP1, TBK1, NR3C1, SERPINC1, DECR1, HLA-E, BLM, MELK,
AMFR, PARP1, TBX21, TUBA1A, CRIPTO, RELA, SRRM4, SMARCA1, PML, GBP1, PPARG, CR1, IL12B, TCF7L2, NKX2-5, PLP1, CCR5, WASHC5, STAMBP, LDLR, TNFSF11, AMY2A, LCAT, CD38, NOTCH4,
RHO, RBM24, COL2A1, VTCN1, SF3B1, GPR183, TYMS, FOXP2, BRCA2, RHOC, PAX3, RIGI, GPR34, SOX10, FMNL2, PTPA, TLR9, POMC, ELN, EMD, KRAS, CAMK2N2, ATM, GSK3B, CD69,
GOLM1, TUBB, EGR1, PRDX1, BDNF, CALR, TACC3, CEACAM5, TP63, FCGR1A, IAPP, BUB1, OLR1, CDK2, STIL, RAMP3, SHH, ITGA6, ATF3, PNPT1, ANXA4, FAS, TNFSF10, TRPM8, TINF2,
NME1, PINK1, COMT, PRKAA1, G6PD, AGER, NF1, TBX2, TGS1, MIR199A2, CBLB, MAPT, MTA1, EPO, GATA4, EPB41, PRMT5, S100A4, ELOC, NUDT1, CLDN7, VDAC1, TBCB, AHR, SOCS1,
MMP1, APBA2
